microRNA set: mammary gland morphogenesis
Species: Mus musculus
Database: miEAA, miRPathDB GO Biological process mature

microRNAs (11):
- mmu-miR-135a-5p
- mmu-miR-135b-5p
- mmu-miR-23a-3p
- mmu-miR-23b-3p
- mmu-miR-449b
- mmu-miR-449c-5p
- mmu-miR-503-5p
- mmu-miR-511-5p
- mmu-miR-532-5p
- mmu-miR-582-5p
- mmu-miR-664-3p
